protease mediated signaling via protease-activated receptor 3
Rattus norvegicus, Rat Genome Database Pathway Ontology annotations

Protease-activated receptor 3 (PAR3/F2RL2) is primarily a target of coagulation factor 2, thrombin, but other proteases can prompt or disarm it. PAR3 is thought to not signal autonomously and require heterodimerization with other PARs.

Identifier: PW:0002610
Parent terms: is a protease mediated signaling pathway
Evidence codes: ISO sequence orthology

Genes annotated directly (2):
- F2 (coagulation factor II, thrombin): ISO PMID:27126649
- F2rl2 (coagulation factor II (thrombin) receptor-like 2): ISO PMID:27126649
